Agoraphobia
Homo sapiens, Enrichr library Jensen DISEASES

Set type: genes associated with a disease
Resource: http://diseases.jensenlab.org/

Genes (17):
- CCKBR (cholecystokinin B receptor)
- COMT (catechol-O-methyltransferase)
- CTU2 (cytosolic thiouridylase subunit 2)
- HSA-MIR-1271-5P
- HSA-MIR-3591-3P
- HSA-MIR-4717-5P
- KCTD5 (potassium channel tetramerization domain containing 5)
- NPSR1 (neuropeptide S receptor 1)
- OPRK1 (opioid receptor kappa 1)
- PIR (pirin)
- PTK7 (protein tyrosine kinase 7 (inactive))
- RGS2 (regulator of G protein signaling 2)
- SCLY (selenocysteine lyase)
- SLC6A4 (solute carrier family 6 member 4)
- SNRPD1 (small nuclear ribonucleoprotein D1 polypeptide)
- USP39 (ubiquitin specific peptidase 39)
- WASF2 (WASP family member 2)
